PSKH1 (Homo sapiens): relations recorded in MSigDB transcription factor motif sets

PSKH1 has its expression controlled by CREB1; FOXO4.